Organism: Gallus gallus
Source: Gene Ontology annotations
Aspect: molecular function
Evidence codes: IBA biological aspect of ancestor; IEA electronic annotation

Genes annotated directly (5):
- TRMT11: enables, IEA
- THUMPD3 (THUMP domain containing 3): enables, IBA
- TARBP1 (TAR (HIV-1) RNA binding protein 1): enables, IEA; IBA
- THUMPD2 (THUMP domain containing 2): enables, IBA
- TRMT1L: enables, IEA; IBA

Further genes annotated to more specific terms (5):
FTSJ1, TRMT10A, TRMT5, TRMT10B, TRMT10C

GO term: tRNA (guanine) methyltransferase activity
Catalysis of the reaction: S-adenosyl-L-methionine + guanosine in tRNA = S-adenosyl-L-homocysteine + tRNA containing methylguanine.
Identifier: GO:0016423
Synonyms: tRNA (guanosine) methyltransferase activity
Parent terms: is a tRNA methyltransferase activity; is a S-adenosylmethionine-dependent methyltransferase activity
Child terms with annotated genes: tRNA (guanosine(9)-N1)-methyltransferase activity (3); tRNA (guanine(37)-N1)-methyltransferase activity (1); tRNA (guanosine(34)-2'-O-ribose)-methyltransferase activity (1); tRNA (guanine(18)-2'-O-ribose)-methyltransferase activity (1); tRNA (guanine(10)-N2)-methyltransferase activity (1); tRNA (guanine(6)-N2)-methyltransferase activity (1); tRNA (guanine(7)-N2)-methyltransferase activity (1); tRNA (guanine(27)-N2)-dimethyltransferase activity (1)
